# MAD2L1BP

Organism: Homo sapiens
Source: Harmonizome dataset Pathway Commons Protein-Protein Interactions
Set type: interacting protein
Association: protein-protein associations from low-throughput or high-throughput protein-protein interaction data
Measurement: association by data aggregation

MAD2L1 binding protein. The protein encoded by this gene was identified as a binding protein of the MAD2 mitotic arrest deficient-like 1 (MAD2/MAD2L1). MAD2 is a key component of the spindle checkpoint that delays the onset of anaphase until all the kinetochores are attached to the spindle. This protein may interact with the spindle checkpoint and coordinate cell cycle events in late mitosis. Alternatively spliced transcript variants encoding distinct isoforms have been observed. [provided by RefSeq, Jul 2008] (NCBI Entrez Gene Database, 9587)

Genes (20):
SGO2, PTN, EEF1A1, KAT5, TP53, IGSF21, TRIP13, SEPTIN11, KRT15, LRIF1, RIF1, BUB1B, CDC27, CEP126, DHX40, MAD1L1, MAD2L1, SETDB1, CDC20, UBC

Link: http://www.ncbi.nlm.nih.gov/gene/9587
